Organism: Homo sapiens
Source: GTRD 20.06 (part 11 of 16)
Method: at least one ChIP-seq meta-cluster of the factor in the promoter, -1000 to +100 bp from the transcription start site

Bound genes, continued:
ENSG00000166272, EMX2, CSF1R, ENSG00000241143, PRKG2, AC096586.2, H4C2, AC007601.2, ENSG00000234008, PGGT1B, ENSG00000232722, FAM177B, ANTXR2, TUBA1A, AC092634.4, GSTZ1, SLC35F3, FOXA1, ARMCX5, MYCBP, AKAP10, MIR3667HG, NPAP1, ENSG00000218261, LOC124906280,
ENSG00000242147, TM4SF20, SRP72, RNU6-475P, CSF3R, NDUFV1, AC007619.1, AC113331.1, RIPK3, SRRD, EWSAT1, SNX30, CYCSP5, MIR942, HOXB2, ENSG00000229462, GIPR, AC079799.1, ST6GALNAC4, BPNT2P1, TNFAIP3, ENSG00000247735, ENSG00000275634, ZDHHC5, LINC00486,
TMEM184B-AS1, WDR46, ENSG00000240427, HOXB6, SNX30-DT, ENSG00000231707, AC232271.1, AC103719.1, AC090617.3, LMLN, ENSG00000260490, PPIAP56, SH2D3C, CHSY1, FAM184A, AC058791.1, CCSER2, YPEL4, ENSG00000259742, SIX2, PDK4, ENSG00000254313, LMNA, CDIPT, HOXC8,
RNF166, ENSG00000281772, ENSG00000276206, BPNT2, SLC4A5, HSPA5-DT, RNASE6, MIR4510, ENSG00000268186, TULP2, ENSG00000230157, AC104063.1, WDR44, MS4A13, CDC50A, ARHGAP42, ENSG00000260618, ENSG00000240708, ENSG00000279430, CPSF7, GATD1-DT, CNBD2, LSP1, RNU6-1265P, AC025178.1,
CD320, HEPACAM2, ACSM2A, ENSG00000228350, LDHBP1, ROBO2, RBPJ, SLIT1-AS1, SNORD98, LINC02783, DIAPH3, ENSG00000236505, Z99774.1, NRXN1, RNU7-130P, AARSD1, IPO4, AL031595.3, FAM133GP, ENSG00000260371, CD300A, ENSG00000261071, AP001063.1, ENSG00000248350, MRPL42,
THUMPD1, ENSG00000262481, PSMC3IP, ENSG00000272931, HBG2, GPR157, B4GALNT4, ENSG00000235015, RPL21P133, MIR6514, ENSG00000283528, ENSG00000224854, ENSG00000271250, MIR499B, TCEA1, AC133550.3, STRIP2, ANXA2R-AS1, TOP2A, MRPL18, ISG15, ENSG00000253244, ERFL, TMEM135, C11orf97,
RPL10AP12, ENSG00000235549, GALNT13-AS1, GNG12, NUDT7, ENSG00000241057, AL450344.2, PI16, PIP4K2B, RNU6-1177P, ENSG00000155070, HSD17B8, SIGLEC10, NDUFB4P9, ENSG00000236646, RPL7AP77, CD300E, RN7SKP16, ENSG00000254755, DUSP21, STAM2, MIR1249, ENSG00000248290, HIVEP2, HOXC-AS1,
ENSG00000270412, AL133467.2, RNU6ATAC4P, ENSG00000254151, MOGAT3, LGALS3, AC100788.1, RBFADN, KRT18P46, TECPR2, GPR35, ZNF546, ENSG00000236388, OTX2, BARD1, RIPOR2, SLC67A1, LINC02577, DIAPH2, ZNF845, AC090227.3, ENSG00000266416, ENSG00000235042, PDCL, FLJ46284,
ENSG00000234689, CES5A, AC022164.1, ZNF577, G3BP1P1, GRPR, ENSG00000278949, MIR655, RPTOR, RAB8B, KIDINS220, AC007671.1, STK33, LINC01332, RNU6-195P, AC026368.1, GBA1LP, ENSG00000253669, ENSG00000240935, HMCES, MIR4423, CGAS, ENSG00000273084, ENSG00000224662, AC021016.2,
ENSG00000276521, LRRK1, ENSG00000257956, ZMIZ2, CCDC51, ENSG00000251284, C1QL2, HORMAD2-AS1, ENSG00000265888, RPL21P63, ENSG00000255642, PDS5A, ENSG00000204011, WBP2, TMED2, GPX8, AC122138.1, ENSG00000217585, ZNF195, ZSCAN10, MIR4999, ATP8B3, ENSG00000275386, ODAD3, C1orf94,
PLXDC1, C11orf16, ASGR2, ENSG00000231397, RBM17, ERC2, SCML2P1, AL445430.2, SLC1A2, AC108206.1, TAOK3, SNORD121B, RNU6-710P, ENSG00000260908, MIR1915HG, ENSG00000226158, AC005306.1, RPL23AP90, ATF7IP, RNU6-260P, OR8G5, ENSG00000201581, MIR505, ENSG00000279322, RAB4A,
ENSG00000213133, LOC124904434, ENSG00000225511, LINC01767, RPL9P14, CPNE2, SFI1, TBL1XR1, SACK1H, ENSG00000280176, RNU6-795P, ENSG00000269811, ENSG00000266885, RNA5SP68, RPS7P7, MRPS15, PHACTR2, FREY1, ENSG00000279029, ENPP7, CPNE7, LOC124905134, AC103563.2, MSC, STAP2,
ENSG00000261832, SLC44A4, LOC124901582, ENSG00000227634, ANAPC15, NLGN3, MTCO1P45, MIR34C, GUSBP12, AC015660.3, GFRA3, LOC100421775, LOC124900516, ENSG00000276397, AC018553.1, OAS3, LRRC37A3, AL157955.1, ENSG00000215006, CAST, MAN1A1, AL357078.1, SNORA70, LOC124904535, RPS15P9,
ENSG00000237687, AL136376.1, KLC2, ENSG00000266929, DDX17, SNORA63E, OSTC, DPYD, EIF4H, ENSG00000267209, RNU6-935P, RN7SL760P, SNORD38B, BLOC1S5-TXNDC5, BHLHE40, NCAM2, AC127024.5, BCL2L13, TRIO, CTU1, LOC124904642, HMG20A, H2BC18, TMED7-TICAM2, AL136115.2,
ENSG00000280280, MSRA, RNU6-1181P, MCMBP, ENSG00000258870, IGLV3-32, RN7SL480P, ENSG00000259316, UNCX, STAG3L4, ARPC5, RPL6P25, MUSTN1, NSMCE1-DT, ENSG00000184303, ENSG00000224466, CNTN6, ENSG00000227882, RPS2P57, ENSG00000250341, RNU6-919P, INPP5B, FAR2, ICAM4-AS1, KRT8P41,
ENSG00000218986, AC061975.4, ENSG00000256128, TMEM14C, MIPEPP3, FBXO3, SFT2D3, LOC124900538, ENSG00000229612, TUBA1C, ENSG00000253507, FAM161B, TRBV8-1, TRBV7-6, RNA5SP111, MYCN, NANOG, ENSG00000223869, PDE11A, LOC107986375, C6, AC100836.1, COX6A1, BTG1, APOBEC2,
ENSG00000271109, PRKAA1, RPL17P33, ENSG00000276030, ATP8A1, RAB27A, MTA3, NHP2, HID1-AS1, ENSG00000204860, ENSG00000277916, LINC01518, RPL7AP4, LINC00841, RPL7AP16, CSHL1, PPIAP51, AL450345.1, MIR205HG, ENSG00000232022, AC092674.1, LINC01305, TMEM102, ENSG00000257403, GSS,
LINC00472, ENSG00000217897, POLR2B, PITPNA, NMBR, NDRG3, ISLR2, XPO4, AC004448.1, THOC2, NSD3, AL591845.1, ENSG00000248538, BLTP3A, RNU6-986P, RNU6-1226P, TRBJ2-2P, AP003500.1, ENSG00000231855, RNU6-1247P, FRMD3, ENSG00000228328, PTGES3L-AARSD1, EXOC1, AC095057.3,
RNF145, RNA5SP383, SDAD1, ORC6, AC135457.1, ENSG00000231544, ENSG00000253552, SLC7A4, ENSG00000248457, CAPN12, AP3M2, PTMAP5, ENSG00000279872, RMND1, ENSG00000214298, LINC03014, CFAP97P1, CREG1, BSN-DT, RPS15P7, HPS5, SHISA3, CCDC27, LOC105374041, RPL34P8,
RPL31P37, MTCO3P22, TMEM70, TAS1R1, LARGE2, ENSG00000278929, GPC5-AS1, ENSG00000270218, CYP4F2, EIF1AY, AL136090.1, ENSG00000269954, TRIM21, ZNF426, RPS2P46, TOLLIP, LOC124900542, ENSG00000237586, ESPL1, KRTAP1-3, LINC00993, ENSG00000263829, ATP5F1AP4, MCUR1, TRABD-AS1,
ENSG00000238049, USP2-AS1, LAMTOR1, ENSG00000279412, EGILA, AL136460.1, GPSM3, DNAJB2, SQSTM1P1, SPC24, SOCS2-AS1, ENSG00000279708, FAM186B, AL117382.2, ENSG00000220739, RNU6-1195P, AL136982.7, NXPH3, KLF7, MIR203A, ENSG00000219797, PDZD8, CYLD-AS2, ENSG00000255000, PRLR,
ENSG00000213540, UQCC6, NSMCE3, PDK3, LYRM1, AC006450.2, VN1R68P, AC124067.4, MIR3140, AL844908.2, AP001267.4, ENSG00000237517, ZNF649-AS1, LURAP1L, MIR4500, PORCN, IRF2BP2, RN7SL261P, LINC01456, FBXO8, TH2LCRR, ENSG00000237620, ENSG00000236603, PRM1, ECE2,
ENSG00000258685, CSRNP2, DIP2C, KRTAP19-1, TSPAN12, ENSG00000257489, ENSG00000186854, ENSG00000252787, GRIK1-AS3, BPIFB5P, PPIAP64, AC012321.1, XIRP2, AC103724.3, CLOCK, AL158151.3, KRT18P54, HIBADH, NFASC, ENSG00000265853, FBXO27, DPT, GKAP1, ENSG00000254456, ICA1L,
EDA2R, AC112907.1, AL035409.1, ENSG00000279936, LOC105373352, AC078905.1, AQP11, MIR1256, PLPP4, PPRC1, LOC100419668, MIR1245A, AL451137.2, ENSG00000276100, AC022150.2, RNU6-1056P, AC006033.2, RNA5SP364, ZNF709, GSK3A, METTL18, ENSG00000262587, AL355607.1, AC009779.5, PPP3CB-AS1,
CRTC1, ENSG00000227262, HPCAL1, ENSG00000249332, ENSG00000226389, HTR7, ZNF852, ENSG00000270982, AMZ2, CALML6, RPS3AP20, FAHD2B, SH3RF1, HEXIM2-AS2, ENSG00000253320, BCL10, ENSG00000273432, MYCL, RN7SL43P, CCDC88C-DT, COX14, ENSG00000213866, STEEP1, TMEM210, CCT7,
ENSG00000213262, C1orf21-DT, ENSG00000270248, RNU6-1320P, ENSG00000220378, SLC26A9, MIR4251, ENSG00000248924, MIR4634, ENSG00000249924, NPLOC4, AMBN, EPB41L2, ENSG00000253930, USP27X-DT, NOPCHAP1, SMCO3, ENSG00000197182, SNORD61, AC127024.6, ENSG00000224126, USP7-AS1, ITGB1BP2, MIR6765, RN7SL726P,
AC006960.3, MCF2L2P1, AL157709.1, ENSG00000273331, ENSG00000273252, RPL35AP18, FLRT2, ENSG00000257624, ZNF711, PIPOX, DRC4, YAP1, ENSG00000214265, TAGLN3, MRPL41, ENSG00000219993, DLG1, RNU6-859P, KAAG1, ENSG00000277306, PAAF1, AL158834.1, ENSG00000249876, PGAM1P5, LOC124900503,
ENSG00000267699, RNU6-670P, RARG, ENSG00000235804, IGSF8, ENSG00000159247, RPS3AP18, AP000347.2, ZNF471, LGALS8, AVP, LINC02128, HIST2H2AA3, ATP6V0A2, RPS10P20, LINC02324, DOLPP1, LINC00339, ENSG00000233730, ENSG00000234636, PSAP, N4BP2L2, AC069234.4, RNA5SP278, PLAAT3,
LRRC41, LINC02491, ENSG00000213232, DHX36, POLR3E, MRPS36P5, ZCWPW1, HNRNPM, ENSG00000279730, KLHDC1, ENSG00000232882, RNU5E-9P, ENSG00000224933, CDH8, OR10D1P, ZNF221, ITPR2, AC032011.1, TNFSF4, CALCOCO1, PEDS1, SEPTIN5, UGT1A5, P2RY1, ATP8A2,
ENSG00000229207, PDXDC2P-NPIPB14P, ENSG00000218502, AL022341.2, ENSG00000265257, CHMP4C, LOC124902534, ABHD13, MMP16, TXNDC11, ENSG00000271181, TSPEAR, ENSG00000231258, WDR74, DDB2, RFTN1, ENSG00000228948, MTRF1, TGM4, RN7SL162P, FRAT1, ENSG00000261017, ANKRD60, ENSG00000272298, AC068418.1,
DSG2-AS1, EXOSC9, KLK2, ACOXL-AS1, ENSG00000229086, U91324.1, RNU6-996P, ENSG00000255139, AL136964.1, GSTA1, ITIH3, AC023669.1, RNA5SP95, LINC02556, AC012676.3, LINC02617, ENSG00000279320, SNAI2, AC009148.1, SMAD3, ENSG00000278997, PPP1R1A, PCYT1A, RHOA, LOC107986494,
IL1RN, ENSG00000246575, UGGT2, HDHD5-AS1, ENSG00000265421, AC011516.1, AMZ2P2, RPL35P1, PLCZ1, AZGP1, ZFAND3, ENSG00000196656, NLN, CFAP44, ENO2, AL139384.2, VPS33B-DT, RORA, ENSG00000268193, ENSG00000226059, ENSG00000213355, LOC100420205, CCDC13, LGALS3BP, HILPDA-AS1,
SNORA21B, ENSG00000267355, MIR499A, NPAS3, WFDC1, APOD, MCIDAS, RNU6-1157P, HAL, GRIN2D, ENSG00000270330, ENSG00000270434, AC092118.2, TESK1, CATSPER2P2, AC087190.2, ENSG00000261315, DCD, SERPINF2, AC004775.1, ZNF610, ENSG00000253186, ENSG00000220745, AC002470.1, SLC12A1,
AC006299.1, ENSG00000254591, TOP6BL, NOL8, USP32, RNA5SP333, DOCK1, PSMB4, SAP18, CHRDL1, SPHKAP, MRPL28, ENSG00000237540, LOC124904778, ENSG00000175841, BARHL1, RNA5SP158, ENSG00000239510, TRAJ30, CPA5, GLTPD2, ENSG00000226149, IL21-AS1, MIR3591, LOC105370769,
LINC01381, LOC124901859, AC009248.2, PIP5K1B, RNU6-727P, ENSG00000249844, TWIST1, HOXB-AS4, TRCR1, ENSG00000279233, ENSG00000263917, OR8T1P, ATP6V0D1, RNU6-1011P, MIR4539, PLCD4, CDK2, MIR3130-2, FGF9, C19orf48P, ZNF738, HDDC2, HSPA1A, TTC9B, ENSG00000235586,
AC073657.1, ENSG00000235050, AC010542.4, ENSG00000213247, LINC02138, AC002428.2, AC016813.1, AC025165.5, RPL7AP82, DDX6, GFOD1, MIR3197, OR6C3, GPRIN2, ERV3-1, MIR4476, ENSG00000272562, ENSG00000227001, RNU7-12P, LINC02525, PPP2R5D, SMARCE1P1, TCF4, ANXA1, GFOD3P,
LINC00239, RNU6-125P, PEBP1, ENSG00000255292, ENSG00000277941, SNORD51, APTX, AL356309.1, AC097461.1, CLYBL-AS2, RNU7-128P, LOC124904812, ENSG00000225746, ST3GAL3-AS1, AC004852.2, ENSG00000268804, ENSG00000211676, LOC105377862, KIF6, C8orf74, RNU2-28P, PCDHB13, MIR618, FBXO22, ABHD1,
ENSG00000270433, ISL2, ENSG00000214222, FAM120C, JCHAIN, ARL5B, LOC124906194, PAQR5-DT, AC091544.4, ABHD12B, AC009063.1, ENSG00000271267, ENSG00000226659, RNU6-310P, GBP4, MAN2C1, ZNF75D, ARL6IP5, GCSAML, RN7SL788P, AP001043.1, ENSG00000279087, ENSG00000283270, EID3, ATP1A3,
RFX2, TMEM41B, ENSG00000254433, CYP4F22, TRBV23OR9-2, ENSG00000224936, LHX1-DT, ENSG00000259196, ARHGEF37, ENSG00000238231, ARK2C, ENSG00000233962, MIR6512, PGLYRP1, CCDC124, ENSG00000180105, AP001595.1, ERP29, BICRAL, MIR8064, ENSG00000219375, PPIG, RBMXL1, CCDC14, ENSG00000245281,
ENSG00000131982, SNORA77, TRAPPC5, MTX1LP, ENSG00000213888, PPP1R14B-AS1, DDX54, AC005899.5, LY86, MTTP, ENSG00000281112, GGCTP1, ENSG00000273088, ZC3H14, ENSG00000151611, POMP, RNA5SP115, ENSG00000234604, LINC01497, RASEF, CDKN1B, SPOUT1, AC233280.1, LINC01250, TTC21B,
PHB1P9, AC115618.2, AC090181.2, RNU6-1069P, ENSG00000235797, ARFGAP2, NAA60, AC079447.1, GTF2IP14, ENSG00000243403, ENSG00000238257, PRRC2B, RNY3P15, CIC, NTF3, OR5BN2P, STAT5A, ENSG00000258704, ENSG00000261672, ENSG00000254979, ENSG00000214178, RPL34, ENSG00000267591, TGOLN2, ENSG00000227543,
OR2A25, ENSG00000224776, PRC1, AC087501.1, AC100861.2, ENSG00000250244, CYP8B1, RNU7-113P, ENSG00000250933, FAM86B2-DT, RNU6-360P, ZNF516, ENSG00000237663, ENSG00000237864, RPS15A, ENSG00000250103, KBTBD8, CCND1, WDR55, AC130650.1, CDC20B, AL683887.1, LOC730338, ENSG00000233929, STX1A,
UROC1, TEAD1, DGUOK, LINC03057, FAM228B, AC009081.1, ENSG00000226415, AC079610.2, CCDC43, RNU6-1124P, ENSG00000258777, PRDM16-DT, ENSG00000232259, ZBTB22, AFAP1L1, ENSG00000226822, ENSG00000280010, ENSG00000122872, PRNP, LINC02719, ENSG00000239924, AL121885.1, SERTM2, LOC124901405, MYO9A-AS1,
AC008154.1, SNORA32, ENSG00000227765, ZNF276-AS1, AP000821.1, ENSG00000279842, DMD, AC127522.1, LOC107985101, RBM12B-DT, ENSG00000278077, CARD10, ENSG00000274500, CLMB, CRYBG3, FGFBP3, RPL31P11, ENSG00000220725, SSBP3, OSER1, AP006259.1, TRBJ2-2, RNU6-841P, MORC4, MZT2B,
ENSG00000225885, DCLK2, INTS1, ENSG00000261727, LINC00488, NEU1, AC022762.1, RNU6-94P, SHQ1, ENSG00000265402, ENSG00000216331, ENSG00000247993, MTMR14, RNF112, BLOC1S5, ZDHHC14, CXXC1, MAT2B, ENSG00000213411, TEX26, AC123023.1, ENSG00000242292, CRY2, ENSG00000213981, ETFRF1P1,
ENSG00000277397, AP005131.2, ENSG00000269352, MALT1, CARNMT1, IGSF5, ENSG00000274481, LINC02868, ENSG00000244627, ST20-MTHFS, ITPKA, OR2AE1, AL157871.5, ENSG00000256073, AP000919.4, SAFB, SPRED1, ENSG00000243116, RNA5SP437, DIAPH2-AS1, ENSG00000259251, BRIP1, SLC36A2, PLAA, TAF15,
ENSG00000272104, LINC02239, ENSG00000283479, GPM6A, CPA1, MT2A, Vault-3, SMARCD2, MARCHF5, SRRM2-AS1, TACR3, SPACA7BP, ENSG00000231170, LINC01090, ENSG00000255113, AL513324.1, SYCN, AL158147.1, NID1, PRM3, ENSG00000248716, PLEKHA1, GABRA6, AC004597.1, RARB,
GRIA2, ENSG00000244009, XK, PACC1, SLC2A11, AC002511.2, ENSG00000262074, MZT2A, MLF2, EFNA4, NRP2, ENSG00000234515, AFAP1-AS1, MTCO1P51, LOC124906143, TRAF1, ENSG00000253049, PEX16, C11orf86, AC090229.1, RGS3, XIRP1, AC092155.1, ABCB1, RAB11B,
CPEB4, ENSG00000228055, RNU6-933P, ENSG00000253798, MIR181B2, ENSG00000231222, ENSG00000247373, GNA12, SCN4A, ENSG00000265453, SCAT1, SACK1B, STAR, BACH1-IT3, ENSG00000230515, ENSG00000235645, MIR3664, TEX9, LINC00852, ORMDL1, LINC02174, NKAPL, LOC93429, PKM, MACC1-AS1,
KCNK1, LINC01327, PPM1K-DT, AC135178.4, DENND5A, LINC02037, S100A16, AMBP, LINC00543, RNU5A-8P, MIR6772, ENSG00000227313, ENSG00000227962, ZNF250, AC009495.3, CERS6-AS1, ENSG00000187812, RSPH9, CXCL2, DSTN, ENSG00000231153, ACYP2, ENSG00000260265, ENSG00000269237, IGF1R,
FAM221A, LAMTOR2, PARL, MIR8054, RHOT1, AC093904.1, ZNF860, SLC4A8, TYRP1, ENSG00000273658, ENSG00000241907, HLX, AL136369.2, AL731684.1, VPS18, MAPK1IP1L, MRPL55, ENSG00000225720, AL138767.3, DPH1, ENSG00000235579, HMGB1P50, CXCL9, ENSG00000223897, MEF2D,
AC104982.2, ENSG00000277466, ENSG00000259013, ENSG00000270344, AC004801.5, PLOD2, ENSG00000234832, THOC6, AL021153.1, SLC25A18P1, MASCRNA, RPS2P21, LRP10, GFI1B, POGZ, FAM241B, SNHG7, CARHSP1-DT, MIR5692A2, ENSG00000235416, GSEC, MRPL36, ELMO1, PDLIM4, ENSG00000275163,
TFDP2, AC139149.1, TMPRSS12, GNG10, ADAMTS19, RNU6-199P, RIF1, ADAM2, ITIH1, MFAP1, RPL35A, MRPL39, AC036222.1, ADPRH, MIR659, AL137856.1, SEPTIN7P8, KCNS2, SVBP, ADRA2C, hsa-mir-423, RYR3-DT, FCRL5, CALR, EIF4G2,
EPC1, LOC105378066, RNU7-171P, LINC01831, RNU4ATAC15P, AC097534.1, ENSG00000258582, ENSG00000242634, DENND3, LZTS1, ENSG00000233328, AL122008.1, PA2G4, LEMD1-DT, MYO5B, RAB5B, ZNF552, PLK1, ENSG00000271397, ENSG00000274064, ENSG00000259098, OR10A7, C12orf56, ENSG00000267036, AC022966.1,
PPARD, OXSR1, SNORD101, RPL7P25, SEC31A, ENSG00000250105, LINC01954, KMT2D, HMGN1P12, ENSG00000278334, MIR597, AC017083.1, MCTS2, VPS13A-AS1, CHPT1, FCRL3, EIF3B, RN7SL650P, ENSG00000238842, MIR210HG, POU6F1, COL4A5, ENSG00000251131, MIR542, DLAT,
CNRIP1, DCSTAMP, ENSG00000249206, TG, RNY4P24, SH3TC2, RNU6-374P, AC024651.2, AC096586.1, APOA1, FMO9P, ENSG00000229744, LINC01625, LINC02891, CHMP3, HLX-AS1, PLA2G4C, AC113143.1, LMX1B, ENSG00000214281, ENSG00000225797, ARFGEF1-DT, AC125603.3, PDHA1, ATAD1,
BHLHE23, LOC401957, RAPSN, ARPIN, GREP1, GID4, ADGRF4, ROGDI, SLC7A2-IT1, AC005954.2, ENSG00000219088, EXOSC8P1, MEGF8, MIR4663, AC010319.5, TCAP, MIR3186, SERHL2, AK3P3, COX6B2, ENSG00000213488, ABI1, ACTBL2, ENSG00000229291, RNA5SP234,
RTN4IP1P1, RNU6-513P, ENSG00000235084, DNAJC5G, TENT5C-DT, LYST, LINC00575, ARMC2, ENSG00000234784, C14orf93, STON2, RNU6-716P, AL442163.1, AC006967.2, PPP1R9B, DCANP1, ENSG00000281071, RBM26, FOXRED2, RPL23AP91, ATP6V1G2-DDX39B, ENSG00000253991, LINC00165, TBX22, AC079349.1,
MTCL2, ZDHHC23, LOC124904710, RN7SL116P, GLDC, ENSG00000225850, TRIM41, DNAJC16, CENPL, FAM117A, PPEF1, RBM14-RBM4, HR, ZNF341, UBE3B, ENSG00000228499, ENSG00000258802, HECW2-AS1, CRISP1, SNHG25, ENSG00000214886, AL136181.1, WNT3A, ENSG00000171714, GCC1,
AC087521.4, LRRC37A14P, FNDC11, KCTD20, MIR103B1, RNU7-92P, COL19A1, APOL2, FBXL18, WDR82, ENSG00000237888, HNRNPK, PPP1R12A, LOC100421751, CBFA2T2, MYO1G, NGB, LOC105369736, ENSG00000266950, RPL23AP50, ENSG00000266933, ARL4D, MYO5BP2, GATA3, LINC02523,
ZNF572, RN7SL311P, MRE11, LIPA, DCTN6, PAX6, ENSG00000280047, RNVU1-1, RNU2-37P, AL513304.1, AC011840.3, ENSG00000279701, SNORA54, TGM6, PHKA1, LAGE3, MTND2P32, RNU6-1045P, TRAJ40, YIPF4, AFF4, ZRANB3, MRPL38, ENSG00000278819, SPATC1,
TAL1, KTN1, SLC4A7, NOXA1, MACROD2-AS1, ENSG00000240180, ID2, LRRC3B, ENSG00000233492, MUC12-AS1, NUDT16, CDAN1, ENSG00000203647, ENSG00000237782, AP001596.1, MIR5008, ENSG00000271462, PPP1R12B, AC091891.1, NCOA5, AL031432.3, ENSG00000235010, RPGRIP1L, AF106564.1, SSC5D,
KCNK15, AC133919.1, ENSG00000250815, ENSG00000237158, DDX3Y, RNPEPL1, AL031587.3, RN7SKP33, UCKL1, MIR145, HMGN3, LINC01993, IQCH-AS1, ENSG00000242797, ZFHX4, SNORA8, RSPRY1, TAGLN2P2, ENSG00000264971, IGF2BP1, AL080313.1, MRPS12, LOC392787, RPL21P82, SDHAF2,
ENSG00000271494, CPAMD8, URM1, RNA5SP244, NBR2, ENSG00000277041, GNG7, SP6, ENSG00000243686, OR2L13, ATG3, ALK, SNORD34, RPF1, CPT1B, ZNF585A, MMADHC, ENSG00000246877, HEATR1, FNDC10, RNU6-194P, MIR515-1, RASAL1, RNU6-509P, USP53,
TAS2R31, MTCO2P29, AF107885.2, TNP1, ITLN2, AL357315.1, AC087439.1, RF02164, ADAD2-AS1, CABYR, ARRDC3, TUBB6, SORCS1, SLC2A6, DCBLD2, LINC01435, NCOA7-AS1, OTUD3, SPRY1, ENSG00000271508, KYAT1, ZIC4, ARIH2, RGS8, IPO8P1,
UCKL1-AS1, ENSG00000279775, MIR5688, ZNF7, RAPGEF2, AL078612.1, PHYHIP, ENSG00000280426, ENSG00000263963, BCCIP, XPC, ENSG00000269151, KLF10, ENSG00000268163, AC025580.3, PGBD2, ENSG00000238042, RPS8P1, TPRG1LP1, SRD5A1, AC008056.1, RNU4-68P, AL035416.1, ZNF70, DGKH,
ENSG00000268205, FCHSD1, FOXB1, MRFAP1L2, GAPDHP54, PUM1, CST13P, SIRPA, ENSG00000224321, UBE2O, ARPC1A, MAGT1, RNU6-619P, RNASEH1P1, RNU6-4P, ENSG00000279174, MAP3K5-AS1, SEC13, AC009464.1, AHCYP7, FAM32A, FADD, AL355102.1, LINC01708, ENSG00000279031,
ENSG00000214286, PJA1, NAP1L6P, AC091962.1, DRP2, ENSG00000214875, TBC1D25, AC008115.3, ENSG00000226928, KRTAP4-9, HLCS-AS1, WDR17, SPTBN2, PRKD1, ENSG00000272865, ENSG00000235943, ENSG00000251279, AL050344.1, RPS14P6, KDM7A-DT, SPAG16, TANC1, MIR3609, H4C11, TMEM263,
RTP4, ENSG00000174977, CD4, CLPS, LOC101928628, PIK3CD-AS2, MLXIPL, STIMATE-MUSTN1, ENSG00000235115, ENSG00000244559, SPATA24, AC092807.2, NEMF, ENSG00000267059, LOC105371006, PPP2R3A, IARS1, SUSD1, AC008676.1, SELP, AC022447.3, ABCA9, AL645465.1, MTFR1L, TLX1,
TMPRSS11F, SCAF4, MIR3195, AL357078.2, ENSG00000231265, AC090409.2, ENSG00000278482, SDK2, ENSG00000279386, TNFRSF13C, CYP2S1, MRPL53, ENSG00000202512, RN7SL430P, ENSG00000255231, AC015726.2, ENSG00000249779, ENSG00000254067, ENSG00000248577, NOCT, LINC02130, ENSG00000267800, C1QTNF8, MMP9, AC133552.5,
IL18, ENSG00000176933, MIR141, CCDC40, MAP3K8, ATP10D, SET, BAMBI, ENSG00000251301, SAMD4B, ENSG00000230067, ENSG00000274823, BTLA, PCM1, OPRD1, CCBE1, MSH6, AKR1E2, OPN1SW, ENSG00000265897, LOC100419713, LOC101928532, NAMPT-AS1, STAM, RNA5SP272,
ATP5PB, ENSG00000282804, ENSG00000267322, DQX1, ENSG00000183514, ELOCP18, CCNYL6, ENSG00000233170, GPCPD1, EIF2S1, ENSG00000267475, ENSG00000174840, AC018521.2, ENSG00000280412, TRBV13, FABP6, SNORD26, IFT52, ENSG00000212769, BTNL12P, KREMEN1, RN7SL45P, GOLPH3, HS1BP3, ANKRD26P4,
SFXN5, ADAMTS13, AC025287.2, NOSTRIN, MIR4287, MATK, TRIM14, AC009560.1, ENSG00000231715, CCL2, ENSG00000235518, HMGB3P29, SLC25A52, NFE2L3, FTCD, CHD8, SUPT20HL1, ZNF252P, NDUFV3, ENSG00000257094, AC004233.3, AC020663.3, AC093496.1, TAS2R30, ENSG00000272281,
MIR548C, ATP6V1C1, AL355314.1, ENSG00000272827, MIR601, ENSG00000267076, CMTM7, ASB7, AC027644.3, H2AC21, SHC3, LOC100131041, MOB3C, AC008555.3, JMJD7-PLA2G4B, CRHR1, LOC100288637, MAP2K4P1, DNAJC10, YBEY, RNA5SP421, SLC25A29, AL117379.1, KRTAP5-2, DDTP1,
ENSG00000227487, RN7SL36P, TERF2, MTND6P14, AL360012.1, AC092828.1, AC012184.1, ENSG00000249266, MSL1, ST3GAL5, RNU6-107P, H2AC1, SNUPN, LOC124900473, PEX3, FASTKD1, UBXN7-AS1, KCNIP1-OT1, DHH-AS1, ENSG00000280186, ZDHHC19, BEST2, BEST1, ENSG00000239395, SMIM18,
NKX2-2, BMP6, ENSG00000279739, LBX2-AS1, ENSG00000267463, SLCO1A2, CAPRIN1, ENSG00000279742, B4GALT6, ENSG00000278905, AP001046.1, ENSG00000259562, AC009093.6, MT1E, GSTA9P, LRP6, C10orf88, SULF2, TFB2MP1, CUL4B, BRD9, SPNS2, ARRDC2, ENSG00000255318, SMARCA1,
LOC317727, MAGEA8, MIR5695, AP001972.2, AC090907.1, PDCD5, RNU6-169P, RNU6-1287P, AC004771.3, AL031710.2, AC026691.1, LOC100421202, SHPRH, SLN, RNU4-24P, CTSL, AP002993.1, ENSG00000213645, CACYBP, TBXA2R, CPNE3, DGKB, DNAJA4, RPRM, RNU2-22P,
RPL17P46, RNU7-197P, MUC12, ENSG00000250629, ENSG00000280365, ENSG00000230914, CLTRN, ENSG00000233846, FLI1, AXIN2, C2CD5, ZNF573, OR5H7P, AP001619.1, LINC02189, FIRRE, AC010542.2, LINC01386, TBCK, LBHD2, VTRNA1-2, HEY2, LTF, HOXD10, RNU6-762P,
ZMYM4, ENSG00000205105, ENSG00000267239, LINC03125, RNU4-73P, RPL17P32, TMEM106B, FAIM2, RGS2, LOC100419654, ADAMTS14, RNU1-83P, ENSG00000224856, ENSG00000283452, ENSG00000256748, CYP2G2P, SLC7A6, RN7SL4P, RNU6-306P, AL356055.1, SLC25A48-AS1, TRAPPC13, SHFL, OTX2-AS1, ENSG00000248621,
TTC7B, ZNF627, ENSG00000237931, VSTM5, ENSG00000214826, ASXL3, CADPS2, LINC00348, MINK1, MTNR1B, MUC20, AC004817.3, SNORD115-17, ENSG00000225507, MIR26B, SLC45A1, ENSG00000205424, GDF3, RNU4-15P, INTS6, CAND2, TEF, CCDC18, LOC124901604, SNHG4,
SERPINA1, ENSG00000188280, AC127002.2, MTND1P34, CCNB2, AC092954.1, ENSG00000227836, ENSG00000280092, ENSG00000280852, ZC3HC1, PAQR9, RN7SKP202, PRMT7, TTK, RNU7-75P, LINC02757, ANKRD53, LOC105372321, KRT3, RPL32P4, ENSG00000224667, TSNAXIP1, CHRAC1, WNT10A, PFPLP,
PAEP, SEPSECS, VSIG10, AL133243.1, UBE2E1, HS3ST3A1, AC011484.1, ZSCAN1, NKTR, IGSF11, ENSG00000269014, Z97205.2, TACC2, PLRG1, ESCO2, ENSG00000235717, ENSG00000267681, ENSG00000255400, ABCC2, ENSG00000256987, LOC392145, AC025048.1, VAMP3, AHSG, RNA5SP151,
ENSG00000280155, TPM1, PSMD8, SOCS7, ENSG00000242960, TRAJ60, FSD2, ENSG00000259489, RPL34P23, BTD, WFDC10B, HCN1, SLC22A15, WDFY4, LINC00028, PROP1, ENSG00000248641, BTN2A2, ENSG00000248873, LOC100129573, LINC01322, LOC101927414, RPL21P119, GOLGA4-AS1, FHAD1,
ENSG00000230982, ALDH16A1, ABL1, CHTOP, DRAM1, LOC105373440, ENSG00000250048, ACAD10, MIR4455, ENSG00000234626, OR6B1, NETO2, ENSG00000282199, TCP10L, YPEL5P2, AOC3, USP38, ENSG00000227589, CUX1, RASA4, PIWIL1, CDC25C, ACTG1P14, AC022778.1, PSMF1,
WASHC5, LINC01853, ENSG00000228550, IMPG2, AL031772.1, ENSG00000244331, ENSG00000262810, ENSG00000259513, SHKBP1, EFHD2, BDH2, ENSG00000182257, ENSG00000277948, SPRED3, EMG1, BLTP3B, GALNT13, ENSG00000229785, NEK6, ENSG00000253553, AL049612.1, ENSG00000224067, RN7SL394P, MAPKAPK5, ENSG00000278020,
LINC02389, ATF6, KCNN2, LOC105374308, CDH20, ASAP1-IT2, LINC02126, ENSG00000253266, ENSG00000257343, ZNF516-DT, AC011287.2, ENSG00000158169, ENSG00000255128, ALAS1, RXRA, EXD3, AL645608.1, ZBED5-AS1, ANKRD42, ABRACL, STX16, ENSG00000227709, RN7SKP186, PSD, ENSG00000253429,
AL133353.1, LAT, RPS6P1, ENSG00000240995, TRMU, SLC12A7, ENSG00000280317, ZNF425, AL133304.3, SELENOS, ENSG00000279880, LINC00278, ENSG00000280329, RPS4XP19, MSANTD1, ENSG00000257896, TTF1, MIR3151, ICMT-DT, ENSG00000270839, ACTB, ENSG00000215311, RPS3AP23, CCDC177, RPLP1,
AL157932.1, RN7SL223P, ENSG00000225813, RPS2P5, POLK, MIR563, AC003101.2, ENSG00000271232, PRRC2A, AC009041.3, ENSG00000270874, URB1, ENSG00000231471, ARPC4, ENSG00000222439, TRIM6-TRIM34, SCARA5, RPL26P12, CSNK1E, SHARPIN, LOC105378209, WFDC3, MAFB, GPBAR1, KCNH1,
AC021491.1, ENSG00000253915, DLG5, IREB2, ENSG00000238225, SAR1A, C17orf47, LOC388282, HSPB2-C11orf52, HM13, PSMA7, NANOS3, PPP1R3C, AL080276.2, AURKB, ENSG00000258895, TNFRSF10C, ENSG00000262445, LINC02691, AP002008.1, ECI1, MAP2K7, AC137630.3, ENSG00000243276, AP001922.6,
ENSG00000245330, MEMO1, RN7SKP183, ENSG00000236094, CACNB2, NCKAP1L, LMCD1, MUC5B, RTL1, SERPINA10, ENSG00000281613, AP001381.1, NPC1, ACOX2, RPL31P24, LAMC3, DYNC1I1, ASNSD1, LINC02985, MAMDC4, GMNC, AMT, CCDC122, MIR190A, TUBB8P11,
ENSG00000255875, ZBTB7C-AS2, AL592430.2, ENSG00000269939, GOLGA7, AC008164.1, ENSG00000283052, CCDC59, WDR38, WRAP53, ENSG00000260036, SNORD83A, GPR6, ANTXRL, VN1R54P, AC097535.1, CDYL2, TRIM59, PRSS27, ENSG00000187481, ENSG00000241069, LOC100420647, FTLP18, CCNB1, ENSG00000266179,
AL138921.2, MOXD1, ENSG00000231369, ARHGAP30, AC016907.2, PANK1-AS1, LCP1, GPR22, ENSG00000213344, MIR6128, ARMH1, ENSG00000233974, ENSG00000217314, TMED6, EN2-DT, SST, ENSG00000276722, ACTA1, LRRC37A16P, MIR6777, PEBP4, EIF2AK1P1, RNU7-55P, DNAH5, PPIEL,
CAB39L, ENSG00000278979, SNORD114-7, TMCO5A, FHL1, MT4, MIR1205, NFIB-AS1, RPL5P6, MOCS2, SUB1, ZNF890P, MIR4475, RN7SL242P, RNMT, AP003115.1, RNF103, AC013468.1, PPP1R1B, CITED4, LCN2, SLC25A31, LINC00654, RPS7, AC005387.2,
COLGALT2, CA9, APOO, AP3B1, ENSG00000269304, LOC124900330, DIO1, UNC93A, RNF216P1, TMEM183BP, ENSG00000267552, ENSG00000257539, TESPA1, AC122688.2, HUS1B, MPC2, AC004801.3, KDELR3, DNAAF2, GUF1, SULT1D1P, ITFG1, MIR6816, GPR78, ENSG00000280305,
DHRS11, AC005901.1, RNF185, ADH1C, TBATA, AC093249.2, ENSG00000258748, SNORD115-42, HARS1, CIMAP2, ENSG00000266978, XTBD1, AC008808.1, ENSG00000249904, SORCS3, ALX1, AL139081.1, PFKP-DT, IL6R, DDIT4L-AS1, ARMCX4, BST2, GHITM, RNA5SP54, FIMP1,
ENSG00000279019, RNU6-179P, HSD52, CACNA2D4, CHAC2, MOG, CAV2, ENSG00000253885, H3Y2, LTN1, ENSG00000279100, ENSG00000218803, PEX13, PPIAP10, RPS2P45, ATF6-DT, STH, ENSG00000259579, LINC02303, ARHGAP25, MIR30E, SLC2A4RG, PHYH, TTLL10, MIR548W,
ALKBH1, ACADSB, ZNF277-AS1, LGR4, LCE3A, AL359091.3, ITGAV, CENPE, STAG3L5P, FDX2, OTOGL, ZNF710, ENSG00000229590, SOCS5P2, SEC63P2, FBXO6, RAG1, TM4SF5, PARD3B, KCNK12, AC016933.1, C10orf90, DNAH7, LRRC36, ZCCHC4

Factor: FOXA2 (forkhead box A2)
